# abnormal neuroendocrine cell morphology

Organism: Mus musculus (genes given as human orthologs)
Source: Harmonizome dataset MPO Gene-Phenotype Associations
Set type: phenotype
Association: gene-phenotype associations from phenotyping studies of knockout mice
Measurement: association by various assays depending on phenotype

any structural anomaly of a neuron that has the specialized function to produce and secrete hormones, contains neruosecretory granules, and that constitutes, in whole or in part, an endocrine organ or system (Mammalian Phenotype Ontology, MP_0010913)

Genes (15):
ASCL1 CHGB CRH CYP11A1 EGLN3 ERBB3 FBN1 HES1 NEUROD1 NR3C1 RET SIM1 SLC23A2 STX1B VAMP2

Link: http://www.informatics.jax.org/searches/Phat.cgi?id=MP:0010913
